Disease: hypogonadotropic hypogonadism 19 with or without anosmia
Species: Rattus norvegicus
Database: Alliance of Genome Resources disease annotations
Description: A hypogonadotropic hypogonadism that has material basis in heterozygous mutation in the DUSP6 gene on chromosome 12q22, sometimes in association with mutations in other genes.
Identifier: DOID:0090090
Synonyms: DUSP6-related condition; HH19
Parent terms: is a autosomal dominant disease; is a hypogonadotropic hypogonadism; is a Olfaction Disorders
Evidence codes: IEA electronic annotation

Associated genes (1):
- Dusp6 (dual specificity phosphatase 6): implicated via orthology, IEA based on DUSP6 (Hsa)
